Hypotonia with lactic acidemia and hyperammonemia ORPHA:137908
Homo sapiens, Enrichr library Orphanet Augmented 2021

Set type: genes associated with a disease
Resource: http://www.orphadata.org/

Genes (101):
AIMP1, AK6, ANAPC10, ATP5PB, BCCIP, BOLA3, BRIX1, CCDC59, CHCHD3, COQ3, CWC15, DAP3, DCAF13, DLD, DNAJC19, DPM1, DRG1, EBNA1BP2, EEF1E1, EIF2B3, EIF2S1, EIF3M, GFM1, GRPEL1, GTF2F2,
GTPBP4, HAT1, LSM3, LSM5, MAIP1, METAP2, METTL5, MIX23, MRPL1, MRPL13, MRPL19, MRPL21, MRPL22, MRPL3, MRPL30, MRPL32, MRPL39, MRPL46, MRPL47, MRPL50, MRPS10, MRPS15, MRPS17, MRPS18C, MRPS22,
MRPS23, MRPS28, MRPS35, MRPS9, MTIF2, NDUFAF2, NIFK, NOL10, NOL11, NUP35, NUP37, OLA1, PSMA2, PSMA3, PSMA4, PSMA6, PSMC2, PSMC6, PSMD12, PSMD14, PSMG1, RARS1, RBIS, RBM34, RIOK2,
RPF1, RPF2, RPL26L1, RPP30, RSL1D1, SLIRP, SNRPD1, SNRPG, SSBP1, SUPV3L1, TAF9, TATDN1, TEFM, TFB2M, TIMM17A, TIMM21, TIMM23, TMEM126A, TOMM5, TPRKB, TRMT10C, TSFM, UCHL3, UTP11, UTP15,
ZC3H15
